craniofacial dysmorphism, skeletal anomalies, and impaired intellectual development syndrome 2
Caenorhabditis elegans, Alliance of Genome Resources disease annotations

A craniofacial dysmorphism, skeletal anomalies, and mental retardation syndrome that is characterized by flat face, low-set ears, and cleft lip and palate, as well as costovertebral anomalies including bifid and fused ribs, vertebral segmentation defects, and scoliosis. Intellectual delay can be severe, with absent speech and that has material basis in homozygous mutation in the RAB5IF gene on chromosome 20q11.

Identifier: DOID:0081125
Synonyms: CFSMR2
Parent terms: is a craniofacial dysmorphism, skeletal anomalies, and mental retardation syndrome
Evidence codes: IEA electronic annotation

Associated genes (1):
- F44E7.9 (Rab5-interacting protein): implicated via orthology, IEA based on RAB5IF (Hsa)
